Organism: Dictyostelium discoideum
Source: Gene Ontology annotations
Aspect: biological process
Evidence codes: IDA direct assay; IMP mutant phenotype

Genes annotated directly (1):
- fps (FDP synthase): acts upstream of or within, IMP PMID:16005849 | involved in, IDA PMID:22849378

Further genes annotated to more specific terms (7):
CYP515A1, CYP555A1, CYP516A1, CYP522A1, DDB_G0274339, CYP516B1, CYP515B1

GO term: response to xenobiotic stimulus
Any process that results in a change in state or activity of a cell or an organism (in terms of movement, secretion, enzyme production, gene expression, etc.) as a result of a stimulus from a xenobiotic, a compound foreign to the organism exposed to it. It may be synthesized by another organism (like ampicilin) or it can be a synthetic chemical.
Identifier: GO:0009410
Parent terms: is a response to chemical
Child terms with annotated genes: cellular response to xenobiotic stimulus (7)
